Phasianidae sp.: curated Gene Ontology annotations
Source: UniProt-GOA
Evidence codes: ISS sequence or structural similarity

cytoplasm (cellular component, GO:0005737)
- TH (Tyrosine 3-monooxygenase): located in, ISS (part of adrenal medulla)

courtship behavior (biological process, GO:0007619)
- TH: involved in, ISS

grooming behavior (biological process, GO:0007625)
- TH: involved in, ISS

response to growth hormone (biological process, GO:0060416)
- TH: involved in, ISS (occurs in brain)

social behavior (biological process, GO:0035176)
- TH: involved in, ISS

vocalization behavior (biological process, GO:0071625)
- TH: involved in, ISS

tyrosine 3-monooxygenase activity (molecular function, GO:0004511)
- TH: enables, ISS
